Relations of Homo sapiens ARF6 in curated interaction databases, through Pathway Commons

ARF6 interacts with AAR2 (IntAct) [PMID 17353931]; ABCC1 (BioGRID) [PMID 34079125]; ABCC5 (BioGRID) [PMID 34079125, 35844135]; ABCD3 (BioGRID) [PMID 34079125]; ACAP1 (BioGRID) [PMID 16527809]; ACAP2 (BioGRID) [PMID 34079125]; ACBD3 (BioGRID) [PMID 34079125]; ACBD5 (BioGRID) [PMID 35844135]; ACLY (IntAct) [PMID 17353931]; ACOT2 (BioGRID) [PMID 34079125]; ACSL3 (BioGRID) [PMID 34079125]; ADAP1 (BioGRID) [PMID 15923660]; ADCY9 (BioGRID) [PMID 34079125]; ADD1 (BioGRID) [PMID 34079125]; ADD3 (BioGRID) [PMID 34079125, 35844135]; ADGRL2 (BioGRID) [PMID 34079125]; AFDN (BioGRID) [PMID 35844135]; AFG3L2 (BioGRID) [PMID 34079125]; AGAP1 (BioGRID) [PMID 22453919, 34079125, 35844135]; AGAP3 (BioGRID) [PMID 34079125, 35844135]; AGPAT1 (BioGRID) [PMID 34079125]; AHNAK (BioGRID) [PMID 35844135]; AIMP1 (IntAct) [PMID 17353931]; AKAP1 (BioGRID) [PMID 34079125]; AKAP12 (BioGRID) [PMID 35844135].
ARF6 interacts with ALCAM (BioGRID) [PMID 34079125]; ANK3 (BioGRID) [PMID 35844135]; ANLN (BioGRID) [PMID 31586073]; ANO6 (BioGRID) [PMID 34079125]; ANTXR1 (BioGRID) [PMID 34079125]; ANXA2 (IntAct) [PMID 17353931]; AP1B1 (BioGRID/HPRD) [PMID 11926829, 34079125]; AP1G1 (BioGRID) [PMID 16413285]; AP2A1 (BioGRID) [PMID 16413285]; AP2B1 (BioGRID) [PMID 17719203, 34079125]; AP3B1 (BioGRID/HPRD) [PMID 11926829, 35844135]; AP3D1 (BioGRID/HPRD) [PMID 11926829, 35844135]; AP3S1 (BioGRID) [PMID 35844135]; AP3S2 (BioGRID) [PMID 11926829, 35844135]; AP4E1 (BioGRID) [PMID 35844135]; APBB1 (IntAct/BioGRID) [PMID 24056087, 34079125, 35844135]; APEX1 (IntAct) [PMID 17353931]; APP (BioGRID) [PMID 21832049]; ARAP2 (BioGRID) [PMID 34079125]; ARCN1 (BioGRID) [PMID 35844135]; ARF1 (BioGRID) [PMID 34079125]; ARF4 (BioGRID) [PMID 34079125]; ARF5 (BioGRID) [PMID 34079125]; ARFGEF1 (BioGRID) [PMID 35844135]; ARFGEF3 (BioGRID) [PMID 34079125].
ARF6 interacts with ARFIP1 (BioGRID) [PMID 34079125]; ARFIP2 (IntAct/BioGRID/HPRD) [PMID 9312003, 11478794]; ARHGAP1 (BioGRID) [PMID 34079125]; ARHGAP10 (BioGRID) [PMID 16527809]; ARHGAP21 (BioGRID) [PMID 35844135]; ARHGAP32 (BioGRID) [PMID 34079125]; ARL13B (BioGRID) [PMID 34079125]; ARL3 (BioGRID) [PMID 34079125]; ARL4D (BioGRID) [PMID 17804820]; ARL6IP5 (BioGRID) [PMID 34079125]; ARMT1 (IntAct) [PMID 17353931]; ARRB1 (BioGRID/HPRD) [PMID 11533043]; ARRB2 (BioGRID/HPRD) [PMID 11533043]; ASAP1 (BioGRID) [PMID 16527809, 18094045]; ASAP2 (HPRD) [PMID 10749932]; ASAP3 (HPRD) [PMID 16737952]; ASIC1 (BioGRID) [PMID 34079125]; ATG2A (BioGRID) [PMID 34079125]; ATG4C (BioGRID) [PMID 34079125]; ATP13A1 (BioGRID) [PMID 34079125]; ATP13A3 (BioGRID) [PMID 34079125]; ATP1A1 (BioGRID) [PMID 34079125]; ATP2A1 (BioGRID) [PMID 34079125]; ATP2B1 (BioGRID) [PMID 34079125]; ATP2B4 (BioGRID) [PMID 34079125].
ARF6 interacts with ATP5F1C (BioGRID) [PMID 34079125]; ATP6AP2 (BioGRID) [PMID 34079125]; ATP6V0C (HPRD) [PMID 16415858]; ATP6V1C1 (IntAct) [PMID 16415858]; ATP8B2 (BioGRID) [PMID 34079125]; AUP1 (BioGRID) [PMID 34079125]; AXL (IntAct/BioGRID) [PMID 35384245]; BAIAP2L1 (BioGRID) [PMID 34079125]; BASP1 (BioGRID) [PMID 34079125]; BET1 (IntAct/BioGRID) [PMID 29568061]; BLTP3A (BioGRID) [PMID 35844135]; BRAF (BioGRID) [PMID 34079125]; BSG (BioGRID) [PMID 34079125]; BTF3 (IntAct) [PMID 17353931]; C2CD4C (BioGRID) [PMID 34079125, 35844135]; CA9 (BioGRID) [PMID 28692057]; CACHD1 (BioGRID) [PMID 34079125]; CACYBP (IntAct) [PMID 17353931]; CADM1 (BioGRID) [PMID 34079125]; CADM4 (BioGRID) [PMID 35844135]; CAMLG (BioGRID) [PMID 34079125]; CANX (IntAct/BioGRID) [PMID 29568061]; CAPN1 (HPRD) [PMID 16737952]; CASK (BioGRID) [PMID 34079125]; CAV1 (BioGRID) [PMID 34079125].
ARF6 interacts with CCDC47 (IntAct/BioGRID) [PMID 17353931, 34079125]; CCDC8 (BioGRID) [PMID 34079125]; CCDC88A (BioGRID) [PMID 34079125]; CCND1 (BioGRID) [PMID 21654808]; CCNF (BioGRID) [PMID 36114006]; CD44 (BioGRID) [PMID 34079125]; CD99 (BioGRID) [PMID 34079125]; CDC42BPA (BioGRID) [PMID 34079125, 35844135]; CDC42EP1 (BioGRID) [PMID 34079125, 35844135]; CDC42EP4 (BioGRID) [PMID 34079125, 35844135]; CDCA3 (BioGRID) [PMID 34079125]; CDIPT (BioGRID) [PMID 34079125]; CDK1 (BioGRID) [PMID 34079125]; CDK16 (BioGRID) [PMID 34079125]; CDK2 (BioGRID) [PMID 26344197]; CDK5RAP2 (BioGRID) [PMID 35844135]; CDKAL1 (BioGRID) [PMID 34079125]; CEMIP2 (BioGRID) [PMID 34079125, 35844135]; CFTR (IntAct) [PMID 26618866, 36012204]; CHMP7 (BioGRID) [PMID 34079125]; CHRM3 (BioGRID/HPRD) [PMID 12799371]; CISD2 (BioGRID) [PMID 34079125]; CKAP4 (BioGRID) [PMID 34079125]; CLCC1 (BioGRID) [PMID 34079125]; CLCN7 (BioGRID) [PMID 34079125].
ARF6 interacts with CLDN1 (BioGRID) [PMID 34079125]; CLEC4D (BioGRID) [PMID 34709727]; CLIC1 (IntAct) [PMID 17353931]; CLINT1 (BioGRID) [PMID 34079125, 35844135]; CLTC (BioGRID) [PMID 16413285, 17719203]; CNNM3 (BioGRID) [PMID 34079125]; CNP (BioGRID) [PMID 34079125]; CNTRL (BioGRID) [PMID 35844135]; COG3 (BioGRID) [PMID 34079125]; COPB1 (BioGRID) [PMID 34079125]; COPB2 (BioGRID) [PMID 35271311]; COPG1 (BioGRID) [PMID 35844135]; COPG2 (BioGRID) [PMID 35844135]; COPS4 (IntAct) [PMID 17353931]; COPZ1 (BioGRID) [PMID 35844135]; CPD (BioGRID) [PMID 34079125]; CPNE8 (BioGRID) [PMID 34079125]; CS (IntAct) [PMID 17353931]; CSNK1G3 (BioGRID) [PMID 34079125]; CTNND1 (BioGRID) [PMID 34079125]; CXADR (BioGRID) [PMID 34079125, 35844135]; CYFIP1 (BioGRID) [PMID 34079125]; CYTH1 (BioGRID) [PMID 17846866]; CYTH2 (BIND/IntAct/DIP/BioGRID/HPRD) [PMID 9417041, 14654833, 17167487, 17846866, 18094045, 27265506]; CYTH3 (DIP) [PMID 17167487].
ARF6 interacts with DCTN1 (IntAct) [PMID 17353931]; DDOST (IntAct) [PMID 17353931]; DDX19B (IntAct) [PMID 17353931]; DDX24 (BioGRID) [PMID 34079125]; DDX5 (IntAct) [PMID 17353931]; DDX54 (BioGRID) [PMID 34079125]; DENND4C (BioGRID) [PMID 34079125]; DEPDC1B (BioGRID) [PMID 34079125]; DGKD (BioGRID) [PMID 34079125]; DHCR7 (BioGRID) [PMID 34079125]; DHPS (IntAct/BioGRID) [PMID 17353931]; DHX9 (IntAct) [PMID 17353931]; DLG1 (BioGRID) [PMID 34079125]; DMD (BioGRID) [PMID 34079125]; DNAAF5 (IntAct) [PMID 17353931]; DNAH7 (BioGRID) [PMID 35844135]; DNAJA2 (BioGRID) [PMID 34079125]; DOCK7 (BioGRID) [PMID 34079125]; DPP4 (BioGRID) [PMID 34709727]; DSC2 (BioGRID) [PMID 34079125]; DSG2 (BioGRID) [PMID 34079125, 35844135]; DYNC1H1 (IntAct/BioGRID) [PMID 17353931]; ECE1 (BioGRID) [PMID 34079125]; ECPAS (BioGRID) [PMID 17353931]; ECT2 (BioGRID) [PMID 31586073].
ARF6 interacts with EEF1E1 (IntAct) [PMID 17353931]; EFNB1 (BioGRID) [PMID 34079125, 35844135]; EFNB2 (BioGRID) [PMID 34079125, 35844135]; EFR3A (BioGRID) [PMID 34079125]; EFR3B (BioGRID) [PMID 34079125]; EGFR (IntAct/BioGRID) [PMID 20029029, 24797263, 31980649, 34079125, 35844135]; EGLN1 (BioGRID) [PMID 35844135]; EHD1 (BioGRID) [PMID 34079125]; EIF3E (IntAct) [PMID 17353931]; EIF3G (IntAct) [PMID 17353931]; EIF3I (IntAct) [PMID 17353931]; EIF4G1 (IntAct) [PMID 17353931]; EIF6 (IntAct/BioGRID) [PMID 17353931]; ELOVL2 (BioGRID) [PMID 34079125]; EMC1 (IntAct) [PMID 17353931]; EMD (BioGRID) [PMID 35844135]; EPB41 (BioGRID) [PMID 34079125, 35844135]; EPB41L1 (BioGRID) [PMID 34079125]; EPB41L2 (BioGRID) [PMID 34079125, 35844135]; EPB41L3 (BioGRID) [PMID 35844135]; EPB41L4B (BioGRID) [PMID 34079125]; EPB41L5 (BioGRID) [PMID 34079125]; EPHA2 (BioGRID) [PMID 34079125]; EPHA7 (BioGRID) [PMID 34079125]; EPHB2 (BioGRID) [PMID 34079125].
ARF6 interacts with EPHB4 (BioGRID) [PMID 34079125]; EPPK1 (IntAct/BioGRID) [PMID 17353931]; ERBIN (BioGRID) [PMID 35844135]; ESYT1 (BioGRID) [PMID 34079125]; ESYT2 (BioGRID) [PMID 34079125]; EXOC5 (BioGRID/HPRD) [PMID 14662749]; EZH2 (BioGRID) [PMID 36517590]; EZR (HPRD) [PMID 16737952]; F11R (BioGRID) [PMID 34079125]; FAF2 (BioGRID) [PMID 34079125]; FAM131B (BioGRID) [PMID 34079125]; FAM83B (BioGRID) [PMID 34079125, 35844135]; FAM91A1 (BioGRID) [PMID 34079125]; FARP1 (BioGRID) [PMID 34079125]; FBXO8 (BioGRID) [PMID 18094045]; FCHO2 (BioGRID) [PMID 34079125]; FERMT2 (BioGRID) [PMID 34079125, 35844135]; FGD1 (BioGRID) [PMID 34079125]; FGFR2 (BioGRID) [PMID 33961781]; FKBP4 (BioGRID) [PMID 34079125]; FKBP8 (BioGRID) [PMID 34079125]; FLOT2 (BioGRID) [PMID 34079125]; FLRT3 (BioGRID) [PMID 34079125]; FLT1 (IntAct/BioGRID) [PMID 35384245]; FLT3 (IntAct/BioGRID) [PMID 35384245].
ARF6 interacts with FLT4 (IntAct/BioGRID) [PMID 35384245]; FLVCR1 (BioGRID) [PMID 34079125]; FMN2 (BioGRID) [PMID 34079125]; FMNL2 (BioGRID) [PMID 34079125]; FN1 (IntAct/BioGRID) [PMID 19738201]; FOXA1 (BioGRID) [PMID 27926873]; FRMD6 (BioGRID) [PMID 34079125]; FRS2 (BioGRID) [PMID 34079125]; FTSJ1 (BioGRID) [PMID 34079125]; GANAB (IntAct) [PMID 17353931]; GART (IntAct/BioGRID) [PMID 17353931]; GBF1 (BIND); GCLM (IntAct) [PMID 17353931]; GDI2 (IntAct) [PMID 17353931]; GGA1 (IntAct/BioGRID) [PMID 11950392, 21198641, 22522702, 23603394]; GGA2 (IntAct/BioGRID) [PMID 22522702, 31076515]; GGA3 (IntAct/DIP/BioGRID) [PMID 17804820, 18162163, 18199687, 19327867, 20848231, 23143332 and 1 more]; GJA1 (BioGRID) [PMID 34079125]; GLS (IntAct) [PMID 17353931]; GLUD1 (BioGRID) [PMID 34079125]; GNAI3 (BioGRID) [PMID 34079125]; GNAQ (BioGRID) [PMID 16650966]; GOLGA5 (BioGRID) [PMID 34079125]; GORASP2 (BioGRID) [PMID 34079125]; GOT2 (IntAct) [PMID 17353931].
ARF6 interacts with GPAA1 (IntAct/BioGRID) [PMID 28514442]; GPAT3 (BioGRID) [PMID 34079125]; GPRC5C (BioGRID) [PMID 34079125]; GPRIN1 (BioGRID) [PMID 34079125, 35844135]; GPRIN3 (BioGRID) [PMID 34079125]; GRAMD1A (BioGRID) [PMID 34079125]; GSPT1 (IntAct) [PMID 17353931]; GTF2I (IntAct) [PMID 17353931]; HDLBP (IntAct) [PMID 17353931]; HK1 (BioGRID) [PMID 34079125]; HLA-A (BioGRID) [PMID 34079125]; HLA-B (IntAct) [PMID 17353931]; HMOX2 (BioGRID) [PMID 34079125]; HNRNPH1 (BioGRID) [PMID 26760575]; HNRNPM (IntAct) [PMID 17353931]; HOXB1 (IntAct) [PMID 23621612]; HRAS (IntAct) [PMID 30194290]; HSD17B12 (BioGRID) [PMID 34079125]; HSPA4L (IntAct) [PMID 17353931]; HTR2A (BioGRID) [PMID 14573774, 16545942]; HYOU1 (IntAct) [PMID 17353931]; IARS2 (BioGRID) [PMID 34079125]; IGF2R (BioGRID) [PMID 34079125, 35844135]; IGSF3 (BioGRID) [PMID 34079125]; IKBKG (BioGRID) [PMID 17030804].
ARF6 interacts with ILVBL (BioGRID) [PMID 34079125]; IMMT (IntAct) [PMID 17353931]; IMPDH2 (IntAct) [PMID 17353931]; INPP5B (BioGRID) [PMID 35844135]; INSR (IntAct/DIP) [PMID 17167487]; IPO11 (IntAct) [PMID 17353931]; IPO9 (BioGRID) [PMID 34079125]; IQGAP1 (IntAct/BioGRID) [PMID 17353931, 34079125]; IQGAP2 (BioGRID) [PMID 34079125, 35844135]; IQSEC1 (IntAct/BioGRID) [PMID 11226253, 27265506, 34079125]; IRS1 (DIP) [PMID 17167487]; IRS4 (BioGRID) [PMID 34079125]; ITGA2 (BioGRID) [PMID 34079125]; ITGA4 (BioGRID) [PMID 34079125]; ITGA5 (BioGRID) [PMID 34079125]; ITGA6 (BioGRID) [PMID 34079125]; ITGB1 (BioGRID) [PMID 34079125, 35844135]; ITGB5 (BioGRID) [PMID 34079125]; ITSN1 (BioGRID) [PMID 22558309]; JAM3 (BioGRID) [PMID 34079125, 35844135]; JPH1 (BioGRID) [PMID 34079125]; JUP (BioGRID) [PMID 34079125]; KAT2A (BioGRID) [PMID 35271311]; KDELR1 (IntAct) [PMID 11703931]; KHSRP (IntAct) [PMID 17353931].
ARF6 interacts with KIAA0319L (BioGRID) [PMID 34079125]; KIAA1549 (BioGRID) [PMID 34079125]; KIF13B (BioGRID) [PMID 15923660]; KIF23 (IntAct/BioGRID) [PMID 22522702, 22580824, 31586073, 35844135]; KIF5B (IntAct) [PMID 17353931]; KIRREL1 (BioGRID) [PMID 34079125, 35844135]; KRAS (IntAct/BioGRID) [PMID 30194290, 34079125]; KRIT1 (BioGRID) [PMID 34079125]; LAMP1 (BioGRID) [PMID 34079125]; LAMP2 (BioGRID) [PMID 34079125]; LAMP3 (BioGRID) [PMID 34079125]; LAMTOR1 (BioGRID) [PMID 34079125, 35844135]; LBR (BioGRID) [PMID 34079125, 35844135]; LEMD3 (BioGRID) [PMID 34079125, 35844135]; LETM1 (BioGRID) [PMID 34079125]; LIPE (BioGRID) [PMID 35844135]; LLGL1 (BioGRID) [PMID 34079125]; LLGL2 (BioGRID) [PMID 34079125]; LMAN1 (BioGRID) [PMID 34079125]; LMF2 (BioGRID) [PMID 34079125]; LNPEP (BioGRID) [PMID 34079125]; LONP1 (BioGRID) [PMID 34079125]; LRP8 (BioGRID) [PMID 34079125]; LRPPRC (IntAct/BioGRID) [PMID 17353931, 34079125]; LRRC57 (BioGRID) [PMID 34079125].
ARF6 interacts with LRRC59 (BioGRID) [PMID 34079125]; LRRK2 (IntAct) [PMID 31046837]; LSR (BioGRID) [PMID 34079125]; LYN (BioGRID) [PMID 34079125]; LZTS2 (BioGRID) [PMID 34079125]; MAP4K4 (BioGRID) [PMID 34079125]; MAP4K5 (BioGRID) [PMID 34079125]; MARCKS (BioGRID) [PMID 34079125]; MARCKSL1 (BioGRID) [PMID 34079125, 35844135]; MARK2 (BioGRID) [PMID 34079125]; MARK3 (BioGRID) [PMID 34079125]; MARVELD2 (BioGRID) [PMID 34079125]; MAT2A (IntAct) [PMID 17353931]; MBOAT7 (BioGRID) [PMID 34079125]; MCAM (BioGRID) [PMID 34079125, 35844135]; MCM3 (IntAct) [PMID 17353931]; MEOX2 (BioGRID) [PMID 32296183]; MEPCE (BioGRID) [PMID 17643375]; MICALL1 (IntAct) [PMID 21951725]; MINK1 (BioGRID) [PMID 34079125, 35844135]; MKRN2 (BioGRID) [PMID 32460013]; MPP7 (BioGRID) [PMID 34079125]; MPZL1 (BioGRID) [PMID 34079125]; MRPL38 (IntAct/BioGRID) [PMID 28514442]; MSH2 (IntAct) [PMID 17353931].
ARF6 interacts with MSMB (BioGRID) [PMID 33961781]; MT2A (BioGRID) [PMID 15923660]; MTHFD1 (IntAct) [PMID 17353931]; MTMR10 (BioGRID) [PMID 34079125]; MUC20 (IntAct/BioGRID) [PMID 28514442, 33961781]; MYADM (IntAct/BioGRID) [PMID 26186194, 28514442, 33961781]; MYO1C (BioGRID) [PMID 34079125]; MYO6 (BioGRID) [PMID 35844135]; NAMPT (BioGRID) [PMID 34079125]; NASP (IntAct) [PMID 17353931]; NCAM1 (BioGRID) [PMID 34079125]; NCAPG (IntAct) [PMID 17353931]; NCLN (IntAct/BioGRID) [PMID 17353931, 34079125]; NDC1 (BioGRID) [PMID 34079125]; NDRG1 (BioGRID) [PMID 34079125]; NDUFAF2 (BioGRID) [PMID 34079125]; NDUFAF4 (BioGRID) [PMID 34079125]; NECTIN2 (BioGRID) [PMID 34079125, 35844135]; NIBAN2 (BioGRID) [PMID 34079125]; NISCH (BioGRID) [PMID 34079125]; NMT2 (BioGRID) [PMID 33961781]; NOTCH1 (BioGRID) [PMID 34079125]; NOTCH2 (BioGRID) [PMID 34079125]; NPEPPS (IntAct) [PMID 17353931]; NR2C2 (BioGRID) [PMID 30463901].
ARF6 interacts with NR3C1 (BioGRID) [PMID 34079125]; NRAS (IntAct/BioGRID) [PMID 30194290]; NUDC (IntAct) [PMID 17353931]; NUMB (BioGRID) [PMID 34079125]; NUMBL (BioGRID) [PMID 34079125]; NUP93 (IntAct) [PMID 17353931]; NUPR1 (BioGRID) [PMID 32780723]; OAT (IntAct) [PMID 17353931]; OBSL1 (BioGRID) [PMID 34079125]; OCIAD1 (BioGRID) [PMID 34079125]; OCLN (BioGRID) [PMID 34079125, 35844135]; OPA1 (BioGRID) [PMID 34079125]; OSBPL11 (BioGRID) [PMID 34079125]; OSBPL8 (BioGRID) [PMID 34079125]; OVOL2 (BioGRID) [PMID 35896951]; OXA1L (BioGRID) [PMID 34079125]; PABPC4 (IntAct/BioGRID) [PMID 17353931]; PACSIN2 (BioGRID) [PMID 34079125]; PAK4 (BioGRID) [PMID 34079125]; PALD1 (BioGRID) [PMID 34079125]; PALM2AKAP2 (BioGRID) [PMID 34079125]; PALS1 (HPRD) [PMID 16737952]; PARD3 (BioGRID) [PMID 34079125, 35844135]; PCBP3 (IntAct) [PMID 17353931]; PCDH7 (BioGRID) [PMID 34079125, 35844135].
ARF6 interacts with PCDHGB1 (BioGRID) [PMID 34079125]; PCF11 (BioGRID) [PMID 35844135]; PDCD1 (IntAct/BioGRID) [PMID 28514442]; PDE4DIP (IntAct/BioGRID) [PMID 28514442]; PDZD8 (BioGRID) [PMID 34079125]; PEAK1 (BioGRID) [PMID 34079125]; PFDN2 (IntAct) [PMID 17353931]; PFKP (IntAct) [PMID 17353931]; PGD (IntAct) [PMID 17353931]; PGRMC1 (BioGRID) [PMID 34079125]; PGRMC2 (BioGRID) [PMID 34079125]; PHACTR4 (BioGRID) [PMID 34079125, 35844135]; PHB2 (BioGRID) [PMID 34079125]; PI4KA (BioGRID) [PMID 34079125, 35844135]; PICALM (BioGRID) [PMID 34079125]; PIK3R1 (BioGRID) [PMID 34079125]; PIK3R2 (BioGRID) [PMID 34079125]; PIP5K1A (BioGRID/HPRD) [PMID 10589680, 34079125]; PIP5K1C (BioGRID/HPRD) [PMID 12847086, 16413285]; PKHD1 (BioGRID) [PMID 34079125, 35844135]; PKP2 (BioGRID) [PMID 34079125]; PKP4 (BioGRID) [PMID 34079125]; PLCB1 (BioGRID) [PMID 34079125]; PLD1 (BioGRID/HPRD) [PMID 12379803, 34079125, 35844135]; PLEKHA1 (BioGRID) [PMID 34079125].
ARF6 interacts with PLEKHA4 (BioGRID) [PMID 31091453]; PLEKHA5 (BioGRID) [PMID 34079125]; PLEKHA7 (BioGRID) [PMID 34079125]; PLK1 (BioGRID) [PMID 34079125]; PLPP3 (BioGRID) [PMID 34079125]; PLS1 (IntAct) [PMID 17353931]; PLXNA1 (BioGRID) [PMID 34079125]; PLXNB2 (BioGRID) [PMID 34079125]; PODXL2 (BioGRID) [PMID 34079125]; POLD1 (IntAct) [PMID 17353931]; PPFIA1 (BioGRID) [PMID 34079125, 35844135]; PPFIBP1 (BioGRID) [PMID 34079125, 35844135]; PRAF2 (BioGRID) [PMID 34079125]; PSD (IntAct) [PMID 23603394]; PSD3 (BioGRID) [PMID 34079125]; PSD4 (IntAct) [PMID 21458045]; PSMD8 (IntAct) [PMID 17353931]; PTPN1 (BioGRID) [PMID 34079125]; PTPN14 (BioGRID) [PMID 34079125]; PTPRF (BioGRID) [PMID 34079125]; PTPRG (BioGRID) [PMID 34079125]; QTRT1 (IntAct) [PMID 17353931]; RAB11A (BioGRID) [PMID 17030804]; RAB11FIP3 (IntAct/DIP/BioGRID/HPRD) [PMID 11535061, 16148947, 17030804, 18685082]; RAB11FIP4 (IntAct/DIP/BioGRID) [PMID 16148947, 17030804, 22522702].
ARF6 interacts with RAB11FIP5 (BioGRID) [PMID 16148947]; RAB14 (BioGRID) [PMID 34079125]; RAB1A (IntAct/BioGRID) [PMID 22939626, 34079125]; RAB1B (BioGRID) [PMID 34079125]; RAB23 (BioGRID) [PMID 34079125]; RAB2A (BioGRID) [PMID 34079125]; RAB35 (BioGRID) [PMID 34079125]; RAB3GAP2 (IntAct) [PMID 17353931]; RAB5C (BioGRID) [PMID 34079125]; RAB7A (BioGRID) [PMID 34079125]; RAB8A (IntAct) [PMID 21951725]; RAB8B (BioGRID) [PMID 34079125]; RABGAP1 (IntAct) [PMID 17353931]; RACGAP1 (IntAct/BioGRID) [PMID 22580824, 34079125]; RAF1 (BioGRID) [PMID 36244648]; RALA (BioGRID) [PMID 12509462, 34079125]; RAP1B (BioGRID) [PMID 34079125]; RASAL2 (BioGRID) [PMID 34079125]; RBM28 (BioGRID) [PMID 34079125]; RCC2 (IntAct) [PMID 17353931]; RELL1 (BioGRID) [PMID 34079125, 35844135]; RFFL (BioGRID) [PMID 30659120]; RFTN1 (BioGRID) [PMID 34079125]; RGPD5 (BioGRID) [PMID 34079125]; RGPD6 (BioGRID) [PMID 34079125].
ARF6 interacts with RGS10 (IntAct) [PMID 17353931]; RHOB (BioGRID) [PMID 34079125]; RHOG (BioGRID) [PMID 31871319]; RICTOR (BioGRID) [PMID 34079125]; ROBO1 (BioGRID) [PMID 34079125]; ROCK1 (BioGRID) [PMID 34079125]; ROCK2 (BioGRID) [PMID 34079125]; ROR2 (BioGRID) [PMID 34079125]; RP2 (BioGRID) [PMID 34079125]; RPL10 (BioGRID) [PMID 34079125]; RPN1 (IntAct/BioGRID) [PMID 17353931, 34079125]; RPN2 (IntAct) [PMID 17353931]; RPS27A (BioGRID) [PMID 34079125]; RPS29 (IntAct) [PMID 17353931]; RPS7 (BioGRID) [PMID 35844135]; RTCA (IntAct) [PMID 17353931]; RUVBL1 (IntAct) [PMID 17353931]; RUVBL2 (BioGRID) [PMID 17643375]; SBF1 (BioGRID) [PMID 34079125]; SCAMP1 (BioGRID) [PMID 34079125, 35844135]; SCAMP3 (BioGRID) [PMID 34079125]; SCARB1 (BioGRID) [PMID 34079125]; SEC11A (IntAct) [PMID 17353931]; SEC13 (IntAct) [PMID 17353931]; SEC22B (BioGRID) [PMID 34079125].
ARF6 interacts with SEC63 (BioGRID) [PMID 34079125]; SEMA4C (BioGRID) [PMID 34079125]; SEPTIN11 (BioGRID) [PMID 34079125]; SEPTIN2 (IntAct) [PMID 17353931]; SEPTIN7 (BioGRID) [PMID 34079125]; SERBP1 (IntAct) [PMID 17353931]; SF3A1 (IntAct) [PMID 17353931]; SF3B1 (IntAct) [PMID 17353931]; SFXN1 (BioGRID) [PMID 34079125]; SH3BP4 (BioGRID) [PMID 35844135]; SLC12A2 (BioGRID) [PMID 34079125, 35844135]; SLC12A4 (BioGRID) [PMID 34079125]; SLC12A7 (BioGRID) [PMID 34079125]; SLC16A1 (BioGRID) [PMID 34079125]; SLC19A1 (BioGRID) [PMID 34079125]; SLC1A3 (BioGRID) [PMID 34079125]; SLC1A5 (BioGRID) [PMID 34079125, 35844135]; SLC20A1 (BioGRID) [PMID 34079125]; SLC20A2 (BioGRID) [PMID 34079125]; SLC22A5 (BioGRID) [PMID 34079125]; SLC25A13 (BioGRID) [PMID 34079125]; SLC25A3 (BioGRID) [PMID 34079125]; SLC26A2 (BioGRID) [PMID 34079125]; SLC26A6 (BioGRID) [PMID 34079125]; SLC29A1 (BioGRID) [PMID 34079125].
ARF6 interacts with SLC29A2 (BioGRID) [PMID 34079125]; SLC2A1 (BioGRID) [PMID 34079125]; SLC30A1 (BioGRID) [PMID 34079125]; SLC30A9 (BioGRID) [PMID 34079125]; SLC33A1 (BioGRID) [PMID 34079125]; SLC38A1 (BioGRID) [PMID 34079125, 35844135]; SLC38A2 (BioGRID) [PMID 34079125]; SLC39A10 (BioGRID) [PMID 34079125, 35844135]; SLC39A14 (BioGRID) [PMID 34079125]; SLC39A6 (BioGRID) [PMID 34079125]; SLC3A2 (IntAct/BioGRID) [PMID 17353931, 34079125, 35844135]; SLC4A2 (BioGRID) [PMID 34079125]; SLC4A7 (BioGRID) [PMID 34079125, 35844135]; SLC5A3 (BioGRID) [PMID 34079125]; SLC6A15 (BioGRID) [PMID 34079125]; SLC6A8 (BioGRID) [PMID 34079125]; SLC7A1 (BioGRID) [PMID 34079125]; SLC7A11 (BioGRID) [PMID 34079125]; SLC7A2 (BioGRID) [PMID 34079125]; SLC7A5 (BioGRID) [PMID 34079125]; SLC7A6 (BioGRID) [PMID 34079125]; SLC9A1 (BioGRID) [PMID 34079125]; SMAP1 (BioGRID) [PMID 15659652]; SMARCC1 (IntAct) [PMID 17353931]; SMARCD2 (BioGRID) [PMID 35271311].
ARF6 interacts with SMC2 (IntAct) [PMID 17353931]; SMPD4 (BioGRID) [PMID 34079125]; SNAP23 (BioGRID) [PMID 34079125, 35844135]; SNAP29 (BioGRID) [PMID 34079125, 35844135]; SNAP47 (BioGRID) [PMID 34079125]; SNAP91 (BioGRID) [PMID 16413285]; SNRNP27 (IntAct/BioGRID) [PMID 28514442]; SNRPA1 (IntAct) [PMID 17353931]; SNX1 (BioGRID) [PMID 35844135]; SNX2 (BioGRID) [PMID 34079125]; SNX27 (BioGRID) [PMID 34315543]; SNX3 (BioGRID) [PMID 34079125]; SNX5 (BioGRID) [PMID 34079125]; SNX6 (BioGRID) [PMID 34079125]; SOD1 (IntAct) [PMID 26085633]; SOD2 (IntAct) [PMID 17353931]; SPAG9 (IntAct/BioGRID) [PMID 19644450, 22522702, 34079125, 35844135]; SPNS1 (BioGRID) [PMID 34079125]; SPRY4 (BioGRID) [PMID 34079125]; SPTBN1 (BioGRID) [PMID 34079125]; SPTBN2 (BioGRID) [PMID 34079125]; SRC (BioGRID) [PMID 34079125]; SRP14 (IntAct) [PMID 17353931]; SRPRA (BioGRID) [PMID 34079125, 35844135]; SRPRB (IntAct) [PMID 17353931].
ARF6 interacts with SSR4 (IntAct) [PMID 17353931]; STAU1 (BioGRID) [PMID 23125841]; STEAP3 (BioGRID) [PMID 34079125]; STIM1 (BioGRID) [PMID 34079125]; STK10 (BioGRID) [PMID 34079125]; STOM (BioGRID) [PMID 34079125, 35844135]; STT3B (BioGRID) [PMID 34079125]; STUB1 (BioGRID) [PMID 29511337]; STX12 (BioGRID) [PMID 34079125]; STX5 (BioGRID) [PMID 34079125]; STX7 (BioGRID) [PMID 34079125]; SYTL4 (BioGRID) [PMID 35844135]; TALDO1 (IntAct) [PMID 17353931]; TARDBP (IntAct) [PMID 17353931]; TARS1 (IntAct) [PMID 17353931]; TBC1D10A (BioGRID) [PMID 34079125]; TBC1D10B (BioGRID) [PMID 34079125]; TBC1D22B (IntAct/BioGRID) [PMID 28514442, 34079125]; TBC1D24 (IntAct) [PMID 20727515]; TBCE (BioGRID) [PMID 26344197]; TECR (BioGRID) [PMID 34079125]; TFRC (BioGRID) [PMID 34079125]; TGOLN2 (IntAct/BioGRID) [PMID 26186194, 28514442, 33961781]; THTPA (IntAct/BioGRID) [PMID 28514442]; TIAM1 (BioGRID) [PMID 34079125].
ARF6 interacts with TJAP1 (BioGRID) [PMID 34079125]; TJP2 (BioGRID) [PMID 35844135]; TM9SF3 (BioGRID) [PMID 34079125]; TMEM199 (BioGRID) [PMID 34079125]; TMEM209 (BioGRID) [PMID 34079125]; TMEM222 (BioGRID) [PMID 34079125]; TMEM237 (BioGRID) [PMID 34079125]; TMEM51 (BioGRID) [PMID 34079125]; TMEM87A (BioGRID) [PMID 34079125]; TMPO (BioGRID) [PMID 34079125, 35844135]; TNIK (BioGRID) [PMID 34079125]; TNKS1BP1 (BioGRID) [PMID 34079125]; TOR1AIP1 (BioGRID) [PMID 34079125, 35844135]; TOR1AIP2 (BioGRID) [PMID 34079125]; TPD52L2 (BioGRID) [PMID 34079125, 35844135]; TRIM23 (IntAct) [PMID 17353931]; TRIM28 (IntAct/BioGRID) [PMID 17353931, 29955894]; TRIM67 (BioGRID) [PMID 36215168]; TRIP13 (BioGRID) [PMID 34079125]; TRMT112 (IntAct) [PMID 17353931]; TRPM4 (BioGRID) [PMID 34079125]; TRPM7 (BioGRID) [PMID 34079125]; TSPAN2 (IntAct/BioGRID) [PMID 28514442]; TTN (BioGRID) [PMID 35844135]; TUBA1A (IntAct/BioGRID) [PMID 29568061].
ARF6 interacts with TUBG1 (BioGRID) [PMID 34079125]; TULP3 (BioGRID) [PMID 34079125]; UBA52 (BioGRID) [PMID 34079125]; UBAC2 (BioGRID) [PMID 34079125]; UBB (BioGRID) [PMID 34079125]; UBC (BioGRID) [PMID 34079125]; UBE2D3 (IntAct) [PMID 17353931]; UBIAD1 (BioGRID) [PMID 34079125]; UBXN4 (BioGRID) [PMID 34079125]; UNC5B (BioGRID) [PMID 34079125]; UPF3B (BioGRID) [PMID 34079125]; UQCRC2 (IntAct/BioGRID) [PMID 17353931, 34079125]; USO1 (IntAct) [PMID 17353931]; USP6 (BioGRID) [PMID 15509780]; USP6NL (BioGRID) [PMID 34079125, 35271311]; VAMP2 (BioGRID) [PMID 34079125]; VAMP3 (BioGRID) [PMID 34079125]; VAMP4 (BioGRID) [PMID 34079125]; VAMP7 (BioGRID) [PMID 34079125]; VAMP8 (BioGRID) [PMID 34079125]; VANGL1 (BioGRID) [PMID 34079125]; VANGL2 (BioGRID) [PMID 34079125]; VAPA (BioGRID) [PMID 34079125]; VAPB (BioGRID) [PMID 34079125]; VCP (BioGRID) [PMID 23383273].
ARF6 interacts with VEZT (BioGRID) [PMID 34079125]; VHL (IntAct) [PMID 17353931]; VPS45 (BioGRID) [PMID 34079125]; VPS51 (BioGRID) [PMID 34079125]; VRK2 (BioGRID) [PMID 34079125]; VTI1A (BioGRID) [PMID 34079125]; WASF2 (BioGRID) [PMID 34079125]; WDR11 (BioGRID) [PMID 34079125]; WDR41 (BioGRID) [PMID 34079125]; WDR45 (BioGRID) [PMID 34079125]; WDR6 (BioGRID) [PMID 34079125]; WLS (BioGRID) [PMID 34079125]; XPO5 (IntAct) [PMID 17353931]; YAF2 (IntAct/BioGRID) [PMID 28514442]; YARS1 (IntAct/BioGRID) [PMID 17353931]; YES1 (BioGRID) [PMID 34079125]; YKT6 (BioGRID) [PMID 34079125, 35844135]; ZC3HAV1 (BioGRID) [PMID 34079125, 35844135]; ZDHHC5 (BioGRID) [PMID 34079125, 35844135]; ZDHHC8 (BioGRID) [PMID 34079125]; ZFHX3 (BioGRID) [PMID 35844135]; ZFYVE9 (BioGRID) [PMID 34079125]; ZNF101 (HPRD) [PMID 16737952]; ZNF709 (HPRD) [PMID 16737952]; ZRANB1 (BioGRID) [PMID 35944360].